Organism: Drosophila melanogaster
Source: Alliance of Genome Resources curated wild-type expression

Genes expressed here (3):
- elav (embryonic lethal abnormal vision): (pharate adult stage P9, immunohistochemistry) PMID:1716300
- nAChRbeta1 (nicotinic Acetylcholine Receptor beta1): (adult stage, transcript expression) PMID:2832736
- sws (swiss cheese): (adult stage, immunohistochemistry) PMID:15772346

Further genes annotated to more specific terms (7):
dimm Gli Inx2 moody Ncc69 nrv2 Ntan1

Structure: cell body rind of adult lamina
Region of the adult brain cell body rind that overlies the lamina.
Identifier: FBbt:00100206
Synonyms: cortex of lamina; rLA
Parent terms: is a anterior ectoderm derivative; is a cell body rind region; part of cell body rind of adult optic lobe
Child terms with annotated genes: adult lamina satellite glial cell (8)
